# dre-miR-126a

Organism: Danio rerio
Source: miRecords validated targets

Validated targets (1):
- pak1 (p21 protein (Cdc42/Rac)-activated kinase 1): PMID 21148433
